Gene-disease associations from all sources, text mining included, DisGeNET
Organism: Homo sapiens
Each line gives the genes, then the name.

FBN1, DCN, FBN2 -> Neonatal Marfan syndrome
GATA4, CYP4F3, MBD2 -> Neonatal Torulopsis glabrata Fungemia
RPGRIP1L, TMEM216, AHI1, INPP5E, CEP290 -> Neonatal breathing dysregulation
AKR1D1, CYP7B1, HSD3B7 -> Neonatal cholestatic liver disease
EPCAM, DGAT1 -> Neonatal diarrhea
TPO -> Neonatal disorder of endocrine system
PRKAR1A -> Neonatal epiphyseal stippling
G6PD, HBB -> Neonatal hemolytic anemia
ACKR1, TNFRSF14 -> Neonatal herpes
COQ9, CXCL10 -> Neonatal hyperglycemia
CASR, PTH -> Neonatal hyperparathyroidism
TSHR -> Neonatal hyperthyroidism
CASR, PTH, ATP6V0A2 -> Neonatal hypocalcemia
EGFR, ADAM17 -> Neonatal inflammatory skin and bowel disease
MYBPC1, SCN4A -> Neonatal inspiratory stridor
EDNRB, MSRA -> Neonatal intestinal obstruction
FLT3, GATA1, PTPN11 -> Neonatal leukaemia
KCNE3, LRRK2 -> Neonatal maladjustment syndrome
RMRP -> Neonatal neuroblastoma
CYLD, TNMD, AZIN2, GADL1, MFT2 -> Neonatal pneumonia
EPO -> Neonatal respiratory system disorder
PTH -> Neonatal rickets
COL2A1, FLNB -> Neonatal short-trunk short stature
RAF1 -> Neonatal testicular torsion
MTHFR -> Neonatal thrombosis of cerebral venous sinus
TSHR -> Neonatal thyrotoxicosis
UGT1A1, PKLR -> Neonatal unconjugated hyperbilirubinemia
ATP6V0A2 -> Neonatal wrinkled skin of hands and feet
NAB2, STAT6 -> Neoplasia of the pleura
CDH1 -> Neoplasm Seeding
DICER1 -> Neoplasm diagnosis
CALR -> Neoplasm of ampulla of Vater
CD59 -> Neoplasm of body of uterus
F2RL3 -> Neoplasm of cardiovascular system
ACHE -> Neoplasm of cauda equina
EDNRA, GH1, LINC01194 -> Neoplasm of cerebrum
MME -> Neoplasm of chest wall
VIM -> Neoplasm of cornea
GFAP, OLIG2 -> Neoplasm of frontal lobe
VHL -> Neoplasm of middle ear
